microRNA set: NADPH oxidase complex (GO:0043020)
Species: Mus musculus
Database: miEAA, GO Annotations indirect mature

microRNAs (8):
- mmu-miR-298-5p
- mmu-miR-448-3p
- mmu-miR-23b-3p
- mmu-miR-137-3p
- mmu-miR-1199-5p
- mmu-miR-129-5p
- mmu-miR-1264-3p
- mmu-miR-709
